Arteriovenous Fistula
Homo sapiens, Harmonizome dataset DisGeNET Gene-Phenotype Associations

Link: https://www.disgenet.org/browser/0/1/0/C1857693
Set type: phenotype
Association: gene-phenotype associations curated from genetic association studies
Measurement: genetic association by data aggregation from genome-wide association and other genetic association studies

Genes (91):
SPP1 EFNB2 ARRB1 STAT3 F5 NF1 RBPJ LMO7 ANGPT2 PTH NAAA IL6 BAX IGF1R BCL2 CCL2 RIOX1 PTEN LIMS1 LRP1 NOS3 ELN IL6ST F2R REN
DES S100A4 IGF1 SLC33A1 BMP7 PROC F2 MNT ID2 MMP2 AGTR1 PROCR ACKR1 CD38 WNT1 TIMP2 AKT1 TP53 NDUFS4 LGALS3 TGFBR1 ESR1 RASA1 CD44 ERAL1
CAV1 ENG CREM CD180 CS F11 RIOX2 PTCRA TIMP4 ITGA2B AGT VDR VEGFA AHSG WDHD1 GSTA4 NOTCH4 TEX46 IER3 HMOX1 ALB ATP6V0A2 MMP3 TNF MMP9
COL1A1 COL3A1 MTHFR TGFB1 ACE LRPPRC EPO PTX3 GLP1R ARRB2 CRP SERPINE1 ATM MMP1 RXFP1 FGF23
